# organ boundary specification between lateral organs and the meristem

Organism: Arabidopsis thaliana
Source: Gene Ontology annotations
Aspect: biological process
Evidence codes: IBA biological aspect of ancestor; IGI genetic interaction; IMP mutant phenotype

The process in which boundaries between lateral organs and the meristem is established and maintained.

Genes annotated directly (9):
- AT2G31090 (uncharacterized protein): acts upstream of or within, IMP PMID:26071531 | involved in, IBA
- SYD (P-loop containing nucleoside triphosphate hydrolases superfamily protein): acts upstream of or within, IGI with CUC1 PMID:16854978
- BRM (transcription regulatory protein SNF2): acts upstream of or within, IGI with CUC2 PMID:16854978
- MYB105 (myb domain protein 105): acts upstream of or within, IGI with MYB117 PMID:19542355
- MYB117 (myb domain protein 117): acts upstream of or within, IMP PMID:19542355
- JLO (Lateral organ boundaries (LOB) domain family protein): acts upstream of or within, IMP PMID:17557810
- CUC3 (NAC (No Apical Meristem) domain transcriptional regulator superfamily protein): acts upstream of or within, IGI with CUC2 PMID:12837947
- LOB (Lateral organ boundaries (LOB) domain family protein): acts upstream of or within, IMP PMID:12068116
- LSH3 (LIGHT-DEPENDENT SHORT HYPOCOTYLS-like protein (DUF640)): involved in, IMP PMID:21245300

Identifier: GO:0010199
Parent terms: is a formation of plant organ boundary
